Gene list: glycolipid metabolic process (GO:0006664)
Species: Danio rerio
Database: FishEnrichr library GO Biological Process 2018
Set type: genes annotated to a Gene Ontology biological process

Genes (11):
- b4galt6 (beta-1,4-galactosyltransferase 6)
- pgap1 (post-GPI attachment to proteins inositol deacylase 1)
- ugcg (UDP-glucose ceramide glucosyltransferase)
- sccpdha.2 (saccharopine dehydrogenase a, tandem duplicate 2)
- poglut1 (protein O-glucosyltransferase 1)
- sccpdha.1 (saccharopine dehydrogenase a, tandem duplicate 1)
- pgap3 (post-GPI attachment to proteins phospholipase 3)
- smpd5 (sphingomyelin phosphodiesterase 5)
- poglut3 (protein O-glucosyltransferase 3)
- sccpdhb (saccharopine dehydrogenase b)
- poglut2 (protein O-glucosyltransferase 2)
